Organism: Saccharomyces cerevisiae S288C
Source: Saccharomyces Genome Database phenotype annotations

Genes whose perturbation gives this phenotype (4):
- NOC3 (Noc3p): conditional, classical genetics, elevated temperature (37°C), similar results seen for Cdc6p localization PMID:12110182
- PEX5 (Pex5p): null, classical genetics PMID:16936141
- PMT4 (dolichyl-phosphate-mannose-protein mannosyltransferase): null, classical genetics, Fus1p accumulates intracellularly rather than in the plasma membrane PMID:14742720
- RPN11 (proteasome regulatory particle lid subunit RPN11): conditional, classical genetics, No cytosolic dots of Rpn5-GFP was observed in stationary phase; similar results observed for Rpn1-GF PMID:23936414

Phenotype: protein/peptide distribution: absent
The location(s) where the specified protein is found within the cell.
